Stem cell, Blood
Homo sapiens, singleCellBase

Subtypes: Cluster0; Cluster1; Cluster2; Cluster3
Papers: Single-Cell RNA-Sequencing-Based CRISPRi Screening Resolves Molecular Drivers of Early Human Endoderm Development
Tissue: Blood

Markers, PMID 30995470 (2):
MIXL1 SOX17

Markers, PMID 30995470 (2):
MIXL1, POU5F1

Markers, PMID 30995470 (2):
- SOX17 (SRY-box transcription factor 17)
- ID1 (inhibitor of DNA binding 1)

Markers, PMID 30995470 (3):
LHX1, MIXL1, NODAL

Markers, PMID 30995470 (4):
- GATA6 (GATA binding protein 6)
- HHEX (hematopoietically expressed homeobox)
- EOMES (eomesodermin)
- NODAL (nodal growth differentiation factor)
